Organism: Homo sapiens
Source: Harmonizome dataset GO Biological Process Annotations 2015
Set type: biological process

Genes (19):
ACAD8, ACADSB, ACAT1, ALDH6A1, AUH, BCAT1, BCAT2, BCKDHA, BCKDHB, BCKDK, DBT, DLD, HIBADH, HIBCH, HMGCL, HSD17B10, IVD, MCCC1, MCCC2

Gene set: branched-chain amino acid catabolic process
The chemical reactions and pathways resulting in the breakdown of amino acids containing a branched carbon skeleton, comprising isoleucine, leucine and valine. (Gene Ontology, GO_0009083)
Link: http://amigo.geneontology.org/amigo/term/GO:0009083
